Organism: Mus musculus (genes given as human orthologs)
Source: Harmonizome dataset MPO Gene-Phenotype Associations
Set type: phenotype
Association: gene-phenotype associations from phenotyping studies of knockout mice
Measurement: association by various assays depending on phenotype

Genes (24):
ABCB11, ABCC3, ATP8B1, CD4, CYP7A1, CYP8B1, FABP6, GCGR, HSD17B4, IFT88, MBOAT4, MIR122, NR0B2, NR1H4, NR5A2, PCSK9, PCTP, SCP2, SIK3, SLC10A2, SLC13A1, SLC51A, STARD10, TLR4

Set: abnormal bile salt level
anomalous concentration of the steroid salts derived from cholesterol in the liver, produced as bile acids and secreted in the biliary system as bile salts; these play an important role in the digestion and absorption of fats (Mammalian Phenotype Ontology, MP_0004774)
Link: http://www.informatics.jax.org/searches/Phat.cgi?id=MP:0004774
